# GLIS3 (GLIS family zinc finger 3)

Organism: Homo sapiens
Source: DoRothEA, low-confidence levels D and E
Confidence scale: A (highest, curated) to E (lowest, predicted from motifs or co-expression)

Confidence E, positive mode of regulation (873):
CXXC5, MZF1, RPL12, FAM3C, SSBP4, CBX7, EVA1C, TXLNG, SEL1L3, RAP2C, ITGA7, UNC45A, SLC52A3, PDZD4, HMG20B, LMAN1, RETN, LIMS1, GNAQ, JMJD1C, GNAI2, SHROOM4, PAQR4, TNNI2, PNPLA1,
RARA, PCSK5, PRPS2, KISS1R, ECE1, CAMSAP2, RHOBTB3, ST3GAL1, DTX3, CMIP, CREB3L2, ELL2, SLC7A2, CTSZ, CABIN1, CHD3, CCDC136, RUNX1, NRP2, PTTG1IP, IL1R1, C7orf33, SLC16A4, HDAC7, SETD5,
ANXA11, EPHB6, BEGAIN, LGALS8, PPP1R18, IRF4, VPS50, THBS2, MSN, RNF183, MMP15, PKNOX2, ZNF696, MDFIC, IRF7, OR6Y1, NRP1, PRPF40B, ZNF579, FKBP10, KLF13, ARTN, WFIKKN2, C3orf52, SAMD4B,
SLC45A1, PTPN2, GGTLC2, SERPINE1, IRF1, TMED7, CTTNBP2NL, SLC30A7, RAP1B, HEYL, PCDHGA7, CHST1, PPFIA2, BCAT1, TMEM165, GNA14, SDCBP, BIRC3, ETV3, NPC1, CPNE8, PROS1, TRPS1, RHPN2, SEPTIN9,
LPCAT1, MSLN, CLIC4, SNHG32, ENAH, TGFB1, WLS, RGS17, PPP6R3, SPIDR, TET3, OLFM1, ADAM9, TSHZ3, ARHGEF10L, SNX6, PRICKLE2, TSPAN32, KIF13B, NSRP1, TDRP, PKP3, AKT3, IL6ST, RAB27A,
ZC3H4, INHBA, ACBD5, DCBLD2, POU3F3, AFAP1, KHSRP, HNRNPA0, MSX1, RAD51D, SDHAF1, ODAD1, RHOQ, AKAP10, HYCC1, RPL17, CDC20B, C11orf96, RDH10, ACSL4, LPAR1, SULF1, LOXHD1, EMP1, ALPK1,
CUL7, ACSL5, ASRGL1, STRN4, SOX10, GNG12, HEXIM2, CD93, SLC9C1, ARMC9, RPL22L1, NOD1, ARHGAP42, CHMP4B, SENP3, GAL3ST2, AUTS2, EIF1B, GINS4, CTSL, ZNF839, ITGB2, MCUB, ESPNL, PDIA2,
PNPLA2, EFEMP1, GPC4, CXCR4, FAS, DCAF12L1, PSMD3, VMP1, ATP13A3, SESTD1, RABGGTB, KEAP1, SHC1, TTF2, DMRT1, ERG, LPP, PURA, GATA1, CGNL1, ARHGAP22, CNRIP1, CMTM6, SGTB, ARL13B,
RASSF8, MYO15A, PPME1, CSGALNACT2, DEPP1, FBH1, CTNNB1, ASNSD1, SLC46A2, C7, CBFB, FBXW9, KLF10, PLEC, OAT, TGFB2, CRISPLD2, ANO6, SAMD5, TMC6, SP100, TBC1D30, DHRS3, TMEM39A, TEAD2,
TM4SF1, KIRREL1, ACOT9, IL13RA1, LOXL2, ROR2, MLXIPL, NCOA7, BFAR, DDR1, GAL, ITGB8, PARK7, NEIL1, TAF1D, KANK4, KRT5, STAT5B, STARD13, LRRK1, ZC3HAV1L, RBM45, ANTXR1, CFAP97, SPNS3,
SPON1, MARCHF9, PTPA, STMN1, CAPN11, KRT19, TUT4, CNTFR, RRBP1, ANKRD16, DCAKD, ZDHHC9, CCDC71L, PTGFR, SLC28A3, PTPN14, IGSF3, YBX3, MAP3K11, CD200, TSPAN3, ABL2, HNRNPH1, KCNT2, SUCLG1,
TINCR, LDHD, ABL1, COL18A1, VIPR1, PLPPR2, FGFRL1, SERPING1, CGB5, KCNH8, MRPL21, KHDRBS3, CLCF1, PRR5, SUGCT, ZBTB39, RAB3IL1, EMP3, LOX, FGF7, GRAMD1A, ALOX12, GJB2, THAP11, PGS1,
LYL1, MYOZ1, ARFGAP3, MEDAG, TMEM120A, NEK6, YAP1, RCN1, CDK14, LEKR1, TOMM20L, AMPD2, CALD1, ESD, VCAN, LANCL3, TFPI, CDK5R2, STEAP4, DNM1L, ELMOD3, LTBP1, SIPA1L2, SPRED3, LRSAM1,
OBSL1, UBE2F, PCDHB7, CDK10, SLC39A4, RASA3, NUDCD1, CBS, RAB31, FIGNL1, GAST, PDPN, IFI16, LITAF, ST6GALNAC3, CSNK1E, PXDC1, ZNF200, SBF2, PRRX1, CASP7, EIF4ENIF1, AEBP1, L3MBTL3, JUN,
DRAM1, EIF4G3, MAP2K6, RNF114, PUM3, DNAJB9, NCAM2, SAMD4A, SYNPO, GABRD, GLI3, CALU, TFPI2, IRAK3, RAB41, POLD3, CYP27B1, STK3, KLHL29, SLC16A7, NMT1, FCHO1, SOX30, PXK, ZFPM2,
SLC36A4, HDX, HGF, CD44, TSPAN11, CXCL1, TUBGCP6, ZNF410, EDAR, TRIM39, SLC6A18, NR4A1, LAYN, ZNF468, TENT4B, PCDHGC3, DCLK1, NGLY1, ATF1, NSMF, RPL17-C18orf32, TMEM150A, SCNN1D, SCO2, PPM1L,
SLC35F2, CHSY1, PKD1L2, SMC5, CLMP, PANX1, GRIP2, HSPA5, KLHL5, RAD23A, LDLRAD3, SMAD3, AHI1, VGLL4, PIH1D2, TGFBR3, CKM, C14orf180, PDE3A, SRRM3, ITGB4, TRIM9, TNFRSF11B, FNIP2, SOAT1,
PHC2, KCNK15, LHFPL2, SLC16A1, SEZ6L, HSPA13, ACBD4, BCLAF3, P3H1, ZNF155, ZBTB7C, CAMK2D, ADGRF5, TMEM123, GNAL, FSTL3, OXLD1, COL4A2, SLC12A7, RAB29, FAM110B, SMTN, CCDC137, SWAP70, LRBA,
CCL22, IKBIP, CEP83, GPR162, A2M, SLC2A13, PTMA, PDLIM1, ITM2C, ATP2A2, ASAP1, GLIPR1, RASA4, IL10RB, IL21R, NEURL1, KLHL10, MIS12, VILL, PRDX1, HSP90B1, SRGAP2, BICD1, PLXNB1, CHSY3,
NDRG4, TMEM170B, SLC25A37, GPR4, ZNF34, MOSMO, PTGIR, KRT15, COL7A1, NEU4, MZT2A, C9orf153, MTCH1, ESYT2, CYP1B1, EPS8, MORC4, PDGFRB, TRAM1, EVL, ATP1A3, LRRC26, ATP2A1, KDELR2, SBNO1,
MNX1, C1R, C1S, TNS1, SIM2, TLE3, SLC37A3, IFITM2, NCOA5, CYP19A1, LYPD6, PTBP3, ARHGAP27, NOC2L, ADGRG1, BICC1, ABR, YEATS2, PGM3, GRIK3, SARM1, ACSS3, PCYT2, UBA7, PYGL,
SRI, MAMLD1, THADA, GLI2, HINT2, AANAT, IGFBP4, STEAP1, SOX4, PRNP, S1PR1, DPY19L3, RASA4B, FNDC3B, CDR2, WIPF1, SERPINB9, DPY19L1, SDK2, CP, ADAMTS3, SLC25A30, PLSCR1, CERS2, ETS1,
LCN15, DOK5, ITGB3, SHISA5, ZNF326, SLC22A15, MORF4L2, LURAP1L, SIRPA, UIMC1, RAB11FIP5, KDM2A, FLYWCH1, PRR16, ELMO1, SIGLEC12, LARP6, ADGRG3, PTGS2, TRIM2, ZFAND3, SMIM3, ETFB, SRGAP2B, TEAD4,
CSF1, SRSF12, GYG1, PLOD2, ADM, TNK2, MEIS3, PLSCR4, ABHD13, B4GALT1, SLC6A19, GJA1, POMGNT1, TBC1D1, VIM, TAGLN2, EFTUD2, CLN6, HOXC8, WHR1, IL33, PNPLA6, STOM, PARD3B, RARRES1,
ATP11C, KCNN1, KRT24, THBS1, SULF2, FABP7, CD59, ZSCAN31, UBE2D3, USP39, CGB8, YBX2, SLC41A2, PLCD3, ZNF385D, FSTL1, RHOBTB1, SRGAP1, HIF1A, WASHC1, TMEM200A, ANGPT2, ADAMTS9, QRICH1, BRSK2,
IL1RAP, DRC11, PDGFRA, RBMS1, SPDYC, IGF1, AKAP12, HLF, TNFAIP1, CDH11, SNTB2, CHIC2, ACTG1, ADAMTS2, ITGAV, MMP17, CDC42, CRTC3, LRTM2, PITPNB, POGLUT3, LXN, TSPEAR, NKAPD1, NUP58,
DPYSL3, ZNF23, OSMR, PRMT1, MSANTD3, LIG4, STC1, PXDN, ZFP36L1, STX6, ROBO3, PIP4K2A, FGF2, ARRDC1, MAN2A1, FADS3, WDFY1, RASL12, CNN3, WWC2, TM7SF3, ERP44, PKP4, EGLN3, ICAM2,
ALDH1A3, SLC7A1, DDX21, CNKSR3, DENND5A, KCTD17, NR2E1, HMGA2, STEAP2, PWP1, STAT3, GEMIN7, DACT1, KDM5B, BACH1, PGGHG, RAI14, KIAA0040, C5orf52, SERPINE2, CASP4, TBC1D16, GFPT2, DYNLT3, FAM216A,
ZNF343, OSBPL9, SLC9B2, ERFE, CHI3L1, ALDH18A1, CRAT, JAZF1, RACK1, SMYD2, RUBCNL, ATF6, RNF24, PCSK1, PRKACA, PLPPR1, RNF225, CMSS1, DTNBP1, NKX6-3, KCNC1, ESR2, CXCL6, SEC24D, TCF4,
TFCP2L1, CBLB, PPP3CA, PNRC1, SLC29A1, ACSL6, PPP3CC, PTPN12, KIAA1755, SLC25A32, EPB41L2, SLC43A3, SIGIRR, NLGN2, MAN1A1, PRRX2, TIMP1, INKA1, SFMBT2, AGAP1, RNF123, CFH, RING1, TPM4, TESK1,
IL17C, NTM, TBC1D24, SOD2, NOTUM, TRPM4, SLC39A14, WWTR1, CPXM1, PNPO, ACTN1, MRI1, STON2, GGTLC1, CYRIA, FMNL2, S1PR3, DGKH, PEA15, IFITM3, DOCK6, PDLIM4, RBPMS, ARHGEF15, LRCH2,
TSHZ2, ACKR1, ARHGAP33, TGM5, CARS1, GAPDH, DIMT1, TRABD, HSBP1L1, PITPNC1, NNMT, ZNF267, PCDHGB6, RBMS3, MAGT1, COL4A1, IFNAR2, LCAT, MTHFD1L, KIZ, GATA2, BATF3, ADAMTS4, SLC33A2, TGIF1,
SIX4, DPYSL2, UTP4, BTG3, XPR1, CAMK2N1, NTF3, PTK2B, TMEM216, PGM2L1, PHLDB1, PRPS1, LRRC32, FNDC3A, CHST15, MED17, PLEKHG5, DAZAP1, ZNF428, SH3RF1, AKAP8, CATSPERZ, DHX32, KIF1A, PRXL2B,
HMGA1, GGH, ZBTB38, CXCL3, SPRY1, ADSS1, HSPBP1, EPAS1, CAPRIN2, PAPPA, FAM174C, INS, TCEA2, SNX9, MAT1A, SINHCAF, RAB8B, CLEC2B, KCTD10, PTX3, ARR3, KAZN, PLAUR, DAPK3, POGLUT2,
KRT86, BEX3, ATG4B, GSTO1, UGDH, TMOD1, ITGA5, SVEP1, ABI2, ERRFI1, ANKRD42, TRIM34, LSP1, MPZL1, PCDHGA6, FMOD, PDE10A, DAB2, GREM1, BACE2, CTDSP1, PRND, GPRC5C
